Experiment (factor, cell type, genome): FOXP2 SKNMC HG19
Species: Homo sapiens
Database: ChEA3, ENCODE ChIP-seq library
Content: genes bound by the factor in one ENCODE ChIP-seq experiment

Putative targets (391):
POLI, AMZ2P1, DNAJC19, TNKS, DHX40, PDE1B, FZD3, SBF2, TSEN15, EIF3M, TTI2, ASNSD1, OPA3, TMEM179B, PPP1R15A, EIF2B1, ERICH1, UBL7, GTF2E2, EXOSC5, ANAPC10, ADPRS, RHOH, SSBP2, GUSB,
SENP5, MIR4522, GUSBP4, RTN3, WASH5P, TSC22D4, APC, GTPBP8, AIP, HMGB2, BTBD8, EIF3D, ARID4A, PSIP1, WDTC1, ZNF646, TRA2B, KLHL24, TIPARP, MBLAC2, MMAA, MESD, HCFC1R1, ZMYM2, COMMD2,
CHCHD2, TYMS, ZBTB4, RABL2B, PCM1, OTUD6B, TMEM50A, TOMM5, ALKBH2, MIR1908, MAPKBP1, RPL37, RGPD5, WBP2, ZNF202, TACO1, IFT20, ZC3H15, ZCCHC9, EPN1, GOPC, FARSB, RNF10, H2BC21, PDE4A,
USP48, JUNB, PIH1D1, TAB1, AFF4, FAM114A2, UBA6-DT, MGST3, RAD23A, IARS1, DDX55, COX18, SRSF3, FBXO32, EIF3E, METAP2, INTS12, POLE4, TLN1, MFAP3, CCT8, PMPCA, H4C2, CASP9, CSNK1A1,
NECAP2, PPP1CC, TSFM, FBXL19-AS1, NEK7, PDCD2, PPP1CB, PPM1K, MIPEP, HSPBAP1, NUP214, FBXO31, ICE2, MIR3175, CCDC28A, JPX, OMA1, HSPA9, EIF4A3, ELOC, VPS28, DNAJC11, SYDE2, GEMIN8, ZNF395,
RNF6, TUT7, LIPH, FDPS, ATP6V0E1, TMEM71, USPL1, TFB2M, MRPS17, SNX17, MINDY1, ZNF207, MAPT, YIPF4, UTP25, OPA1, ATXN2L, CCDC117, MCM4, GALE, SEPTIN10, PLS1, TCEA1, CFAP251, SAR1B,
ERLEC1, RFXAP, FOXO3, PIBF1, CD55, FAU, CEP126, PCMTD1, ZNF668, ACP2, ZNF837, AP4M1, SDHD, UBE2B, ZSCAN32, HM13, SRSF5, QRFPR, RIPK2, ZNF26, CCP110, DCP1A, PMAIP1, STX18, NFKBIB,
MRPL20, CIPC, TPK1, SP4, MAP3K13, U2SURP, MPV17, PRKDC, BDP1, WASHC5, DHX36, THAP1, GDE1, CCDC8, PARL, EIF3K, NR4A2, RSBN1, CDK4, PIK3IP1, ACAD9, TIMM9, ZIC5, SARAF, ATP6V0D1,
UFL1, H2AC20, WSB1, TNFAIP1, GNL2, NAF1, ERLIN2, SLC38A6, BYSL, FAM162A, CCNO, COPS4, THAP6, EAPP, EIF1AD, EEF1A1, TLE3, PHIP, MRPS31, ENTR1, NUP133, NME1-NME2, NUF2, TFDP2, DNAJB9,
NABP1, ZC3H13, HERPUD2, SMU1, ENTPD4, TIMM8B, DUS1L, ANAPC2, GEMIN5, DLD, TBC1D15, RPL36, NFX1, DPY19L4, MAP1LC3B, ESCO1, ZMPSTE24, HIBADH, SEC31A, MRTO4, NADK2, YWHAZ, PIGP, CDC27, DMAP1,
DCAF8, SDR39U1, POLR1F, PPCDC, TRAM1, TMEM106B, KLHDC2, RIF1, STX18-AS1, TRIM25, RPS20, MTERF4, CTH, RPS8, EIF2B4, CDK5RAP1, PIGG, NEIL2, NEU1, HOXD9, POT1, CLNS1A, SMG7-AS1, RPPH1, TRMT61B,
HMGXB3, TEFM, SLC25A36, ASB1, S100PBP, CAV1, ZNF484, FAM8A1, NSMCE2, CECR3, MCOLN1, COQ8A, CD164, ERI1, USP20, SLC30A5, R3HCC1, JMJD4, NUDT9, CDC50A, GTF2B, THOC1, MORF4L1, ZBTB40, NOTCH2,
MORC3, OSR2, SURF6, BCS1L, VPS36, RMND1, SAP18, DTWD1, EFCAB7, SPRYD4, SLC25A3, CNST, TMEM67, EIF4G2, MRPL55, MARCHF8, TBC1D23, TRIP11, MIMS1, MRPL21, LMTK2, OGDH, TAF13, RCHY1, SUPT4H1,
SSBP1, EIF4A2, CXXC4, RLIM, NKIRAS1, TTC14, IRS2, ZNHIT3, VCPKMT, NCBP2, RSRC1, THSD1P1, RAD21, SKA3, NCAPH2, SNRPB2, GTF2H1, LYSMD1, SPRY4, SASS6, SSNA1, TMEM65, EIF4E2, SEPTIN7P2, CDKN2D,
DCP1B, ISG20, AHI1-DT, THAP5, AHI1, EMC1, FANCG, SPOP, SERPINI1, CPNE4, TPRKB, SUMF2, OLFML3, CLK1, MRPS23, SLC10A7, PNRC1, ENY2, IGHMBP2, CWC25, ZNG1B, CCAR2, TMEM101, EIF4B, YTHDC1,
KPNA4, ATG5, KIZ, RRS1, EIF2B3, SNX15, ETFDH, TPTE2P1, INTS5, MRPS15, SLC25A19, MTMR9, LRRC59, RAD21-AS1, ITGB1BP1, MIR632
